Organism: Homo sapiens
Source: Enrichr library Jensen TISSUES
Set type: genes or proteins expressed in a tissue or cell type
Resource: http://tissues.jensenlab.org/

Genes (11):
MARK1, BRCA1, GPR150, QNG1, TCEAL7, PRR15, CDH1, PRTFDC1, HSA-MIR-30C-2-3P, ACSBG1, TST

Gene list: Ovarian_surface_epithelial_cell_line
